Cell type: Exc L6 THEMIS SNTG2, allen brain
Species: Homo sapiens
Database: Human Reference Atlas ASCT+B tables
Located in: Primary motor cortex
Organ: allen brain
References: Bakken, Trygve E et al. 2021. “Comparative Cellular Analysis of Motor Cortex in Human, Marmoset and Mouse.” Nature 598 (7879): 111–19. https://doi.org/10.1038/s41586-021-03465-8.; https://doi.org/10.1038/s41586-021-03465-8

Gene markers (2):
LOC101927389, LOC105371310
